# urea transport

Organism: Macaca mulatta
Source: Gene Ontology annotations
Aspect: biological process
Evidence codes: IBA biological aspect of ancestor

The directed movement of urea into, out of or within the cell. Urea is the water-soluble compound H2N-CO-NH2.

Genes annotated directly (1):
- UPK3A (uroplakin 3A): involved in, IBA

Further genes annotated to more specific terms (6):
- AQP10 (aquaporin 10)
- AQP3 (aquaporin 3)
- AQP7 (aquaporin 7)
- AQP9 (aquaporin 9)
- SLC14A1 (solute carrier family 14 member 1)
- SLC14A2 (solute carrier family 14 member 2)

Identifier: GO:0015840
Parent terms: is a one-carbon compound transport; is a nitrogen compound transport
Child terms with annotated genes: urea transmembrane transport (6)
